Disease: Prekallikrein Deficiency
Species: Homo sapiens
Database: Rat Genome Database disease ontology annotations
Description: This disease is a rare asymptomatic clotting defect characterized by prolongation of activated partial thromboplastin time
Identifier: DOID:9003851
Synonyms: Fletcher Factor Deficiency; INHERITED PREKALLIKREIN DEFICIENCY; KLKB1-RELATED CONDITION; PKKD; PKK Deficiency
Parent terms: is a blood coagulation disease
Evidence codes: EXP inferred from experiment; IAGP association of genotype and phenotype

Genes annotated directly (1):
- KLKB1 (kallikrein B1): EXP from CTD; IAGP from ClinVar; IAGP from OMIM; 4 more
